# increased duration of septation initiation network signaling

Organism: Schizosaccharomyces pombe
Source: PomBase single-locus phenotype annotations

A cellular process phenotype observed in the vegetative growth phase of the life cycle in which the duration of septation initiation network signaling is longer than normal. Signaling may continue after cytokinesis takes place.

Genes whose perturbation gives this phenotype (1):
- etd1 (Spg1-binding protein Etd1): etd1+ (wild_type, Overexpression, microscopy) PMID:19736319

Identifier: FYPO:0007582
Synonyms: increased duration of septation initiation network signaling during vegetative growth; increased duration of septation initiation network signalling; increased duration of septation initiation signaling; increased duration of SIN signaling; prolonged septation initiation network signaling
Parent terms: is a abnormal septation initiation network signaling
